Organism: Mus musculus
Source: miEAA, GO Annotations indirect mature

microRNAs (21):
mmu-miR-1b-5p mmu-miR-297a-5p mmu-miR-297b-3p mmu-miR-323-3p mmu-miR-376c-3p mmu-miR-466a-3p mmu-miR-466b-3p mmu-miR-466c-3p mmu-miR-466d-3p mmu-miR-466d-5p mmu-miR-466e-3p mmu-miR-466i-5p mmu-miR-466k mmu-miR-466m-3p mmu-miR-466n-3p mmu-miR-466o-3p mmu-miR-466p-3p mmu-miR-467g mmu-miR-669f-3p mmu-miR-669m-3p mmu-miR-741-3p

microRNA set: isoleucine-tRNA ligase activity (GO:0004822)
